Organism: Mus musculus
Source: miEAA, miRTarBase mature

microRNAs (13):
mmu-let-7b-5p, mmu-miR-210-3p, mmu-miR-329-3p, mmu-miR-362-3p, mmu-miR-466f-3p, mmu-miR-466h-5p, mmu-miR-466i-3p, mmu-miR-466j, mmu-miR-466m-3p, mmu-miR-466m-5p, mmu-miR-466n-5p, mmu-miR-466o-3p, mmu-miR-669m-5p

microRNA set: Fndc3a
